# up basal PTP1B KO vs wt MEF (Mouse) [18515860]

Organism: Mus musculus
Source: Enrichr library SILAC Phosphoproteomics
Set type: proteins whose phosphorylation changes after a perturbation
Resource: http://amp.pharm.mssm.edu/lib/keacommandline.jsp

Genes (52):
Abi1, Adgrl2, Anks1, Arhgap12, Dok1, Axl, Ctnnd1, Ctnnd2, Cttn, Ddr2, Dennd2b, Egfr, Epha4, Eps15l1, Fchsd2, Fer, Fermt2, Fyn, Git2, Gja1, Igf1r, Itgb1, Itsn2, Kirrel1, Laptm4a,
Ldlr, Lpp, Mapk1, Megf10, Nck2, Nectin2, Nedd9, Ophn1, Pard3, Pdgfrb, Peak1, Pik3ca, Plcg1, Prag1, Ptk2, Pxn, Tns1, Rab7, Sdcbp, Sh3pxd2a, Shc1, Slc12a4, Tgfb1i1, Tjp1, Tnk2,
Unc5b, Vav3

Study: PMID:18515860
